Organism: Homo sapiens
Source: Alliance of Genome Resources disease annotations
Evidence codes: IAGP association of genotype and phenotype

Associated genes (1):
- SOX4 (SRY-box transcription factor 4): implicated, IAGP

Disease: Coffin-Siris syndrome 10
A Coffin-Siris syndrome characterized by mild to severe intellectual disability, global developmental delay, mild but distinct facial dysmorphism, fifth finger clinodactyly, and small stature that has material basis in heterozygous mutation in the SOX4 gene on chromosome 6p22.3.
Identifier: DOID:0112371
Synonyms: CSS10; IDDSDF; INTELLECTUAL DEVELOPMENTAL DISORDER WITH SPEECH DELAY AND DYSMORPHIC FACIES; SOX4-RELATED CONDITION
Parent terms: is a Coffin-Siris syndrome
